# AC710

Organism: Homo sapiens
Source: Probes & Drugs

Targets (5):
- CSF1R (colony stimulating factor 1 receptor): inhibitor; biochemical pActivity 8.8; cellular pActivity 8.39
- FLT3 (fms related receptor tyrosine kinase 3): inhibitor; biochemical pActivity 9.3; cellular pActivity 9.0
- KIT (KIT proto-oncogene, receptor tyrosine kinase): inhibitor; biochemical pActivity 9.0; cellular pActivity 8.96
- PDGFRA (platelet derived growth factor receptor alpha): inhibitor; biochemical pActivity 8.89; cellular pActivity 8.5
- PDGFRB (platelet derived growth factor receptor beta): inhibitor; biochemical pActivity 9.0; cellular pActivity 9.0
